urotensin II receptor activity
Rattus norvegicus, Gene Ontology annotations

Combining with urotensin II to initiate a change in cell activity.

Identifier: GO:0001604
Parent terms: is a G protein-coupled peptide receptor activity
Aspect: molecular function
Evidence codes: IBA biological aspect of ancestor; IDA direct assay; IEA electronic annotation

Genes annotated directly (2):
- Gpr84 (G protein-coupled receptor 84): enables, IBA
- Uts2r (urotensin 2 receptor): enables, IDA PMID:16141412; IEA; IBA
